20081105-Table2
Homo sapiens, Harmonizome dataset GeneSigDB Published Gene Signatures

Study: PMID:20081105
Link: http://genesigdb.org/genesigdb/signaturedetail.jsp?signatureId=20081105-Table2
Set type: PubMedID
Association: gene-PubMedID associations by PubMedID of publication reporting gene signature
Measurement: association by data aggregation

Genes (11):
- CDC25A (cell division cycle 25A)
- CMTM6 (CKLF like MARVEL transmembrane domain containing 6)
- CTDSPL (CTD small phosphatase like)
- E2F2 (E2F transcription factor 2)
- FGFR3 (fibroblast growth factor receptor 3)
- HLTF (helicase like transcription factor)
- IMPDH1 (inosine monophosphate dehydrogenase 1)
- KAZALD1 (Kazal type serine peptidase inhibitor domain 1)
- PLAGL2 (PLAG1 like zinc finger 2)
- RAVER2 (ribonucleoprotein, PTB binding 2)
- TRIB1 (tribbles pseudokinase 1)
